Relations of Homo sapiens LINC00311 in curated interaction databases, through Pathway Commons

LINC00311 interacts with CD2 (BioGRID) [PMID 21988832]; DDX39A (BioGRID) [PMID 32393512].